Organism: Sus scrofa
Source: Gene Ontology annotations
Aspect: biological process
Evidence codes: IBA biological aspect of ancestor; IEA electronic annotation

Genes annotated directly (2):
- DPYD (dihydropyrimidine dehydrogenase): involved in, IEA
- UOX (urate oxidase): involved in, IBA

Further genes annotated to more specific terms (3):
GDA, URAD, XDH

GO term: purine nucleobase catabolic process
The chemical reactions and pathways resulting in the breakdown of purine nucleobases, one of the two classes of nitrogen-containing ring compounds found in DNA and RNA, which include adenine and guanine.
Identifier: GO:0006145
Synonyms: purine base breakdown; purine base catabolic process; purine base catabolism; purine base degradation
Parent terms: is a purine nucleobase metabolic process; is a nucleobase catabolic process; is a purine-containing compound catabolic process
Child terms with annotated genes: guanine catabolic process (3); hypoxanthine catabolic process (2); xanthine catabolic process (2)
